Organism: Homo sapiens
Source: Enrichr library Tabula Sapiens
Set type: marker genes of a cell type
Resource: https://tabula-sapiens-portal.ds.czbiohub.org/

Genes (100):
- AHSP (alpha hemoglobin stabilizing protein)
- ALAS2 (5'-aminolevulinate synthase 2)
- ANK1 (ankyrin 1)
- ARL4A (ARF like GTPase 4A)
- ATP5F1E (ATP synthase F1 subunit epsilon)
- BLVRB (biliverdin reductase B)
- BNIP3L (BCL2 interacting protein 3 like)
- BPGM (bisphosphoglycerate mutase)
- BSG (basigin (Ok blood group))
- CA1 (carbonic anhydrase 1)
- CA2 (carbonic anhydrase 2)
- CPEB4 (cytoplasmic polyadenylation element binding protein 4)
- DCAF12 (DDB1 and CUL4 associated factor 12)
- EIF1 (eukaryotic translation initiation factor 1)
- EIF1AY (eukaryotic translation initiation factor 1A Y-linked)
- EIF5 (eukaryotic translation initiation factor 5)
- EPB41 (erythrocyte membrane protein band 4.1)
- EPB42 (erythrocyte membrane protein band 4.2)
- FAXDC2 (fatty acid hydroxylase domain containing 2)
- FBXO7 (F-box protein 7)
- FBXO9 (F-box protein 9)
- FECH (ferrochelatase)
- FGFR1OP2 (FGFR1 oncogene partner 2)
- FKBP8 (FKBP prolyl isomerase 8)
- FOXO3 (forkhead box O3)
- FTH1 (ferritin heavy chain 1)
- FTL (ferritin light chain)
- GLRX5 (glutaredoxin 5)
- GUK1 (guanylate kinase 1)
- GYPB (glycophorin B (MNS blood group))
- GYPC (glycophorin C (Gerbich blood group))
- HBA1 (hemoglobin subunit alpha 1)
- HBA2 (hemoglobin subunit alpha 2)
- HBB (hemoglobin subunit beta)
- HBD (hemoglobin subunit delta)
- HECTD4 (HECT domain E3 ubiquitin protein ligase 4)
- HEMGN (hemogen)
- HMBS (hydroxymethylbilane synthase)
- LGALS3 (galectin 3)
- MAP2K3 (mitogen-activated protein kinase kinase 3)
- MARCHF8 (membrane associated ring-CH-type finger 8)
- MIMS2 (mitochondrial inner membrane structural 2)
- MKRN1 (makorin ring finger protein 1)
- MOB1B (MOB kinase activator 1B)
- MT-ATP6 (mitochondrially encoded ATP synthase 6)
- MT-CO1 (mitochondrially encoded cytochrome c oxidase I)
- MT-CO2 (mitochondrially encoded cytochrome c oxidase II)
- MT-CO3 (mitochondrially encoded cytochrome c oxidase III)
- MT-CYB (mitochondrially encoded cytochrome b)
- MT-ND1 (mitochondrially encoded NADH dehydrogenase 1)
- MT-ND3 (mitochondrially encoded NADH dehydrogenase 3)
- MT-ND4 (mitochondrially encoded NADH dehydrogenase 4)
- MXI1 (MAX interactor 1, dimerization protein)
- MYL6 (myosin light chain 6)
- NCOA4 (nuclear receptor coactivator 4)
- NFIX (nuclear factor I X)
- NUDT4 (nudix hydrolase 4)
- OAZ1 (ornithine decarboxylase antizyme 1)
- PABPC1 (poly(A) binding protein cytoplasmic 1)
- PRDX2 (peroxiredoxin 2)
- RAD23A (RAD23 nucleotide excision repair protein A)
- RB1CC1 (RB1 inducible coiled-coil 1)
- RBM38 (RNA binding motif protein 38)
- RHAG (Rh associated glycoprotein)
- RIOK3 (RIO kinase 3)
- RPL21 (ribosomal protein L21)
- RPL41 (ribosomal protein L41)
- RPLP1 (ribosomal protein lateral stalk subunit P1)
- RSRP1 (arginine and serine rich protein 1)
- SEC62 (SEC62 preprotein translocation factor)
- SELENBP1 (selenium binding protein 1)
- SLC25A37 (solute carrier family 25 member 37)
- SLC25A39 (solute carrier family 25 member 39)
- SLC2A1 (solute carrier family 2 member 1)
- SLC4A1 (solute carrier family 4 member 1 (Diego blood group))
- SNCA (synuclein alpha)
- SON (SON DNA and RNA binding protein)
- SOX6 (SRY-box transcription factor 6)
- SPECC1 (sperm antigen with calponin homology and coiled-coil domains 1)
- SPTA1 (spectrin alpha, erythrocytic 1)
- STOM (stomatin)
- TENT5C (terminal nucleotidyltransferase 5C)
- TERF2IP (TERF2 interacting protein)
- TFDP2 (transcription factor Dp-2)
- TFRC (transferrin receptor)
- TMCC2 (transmembrane and coiled-coil domain family 2)
- TOP1 (DNA topoisomerase I)
- TPT1 (tumor protein, translationally-controlled 1)
- TRAK2 (trafficking kinesin protein 2)
- TRIM58 (tripartite motif containing 58)
- TSC22D3 (TSC22 domain family member 3)
- UBA52 (ubiquitin A-52 residue ribosomal protein fusion product 1)
- UBB (ubiquitin B)
- UBE2H (ubiquitin conjugating enzyme E2 H)
- USP15 (ubiquitin specific peptidase 15)
- WNK1 (WNK lysine deficient protein kinase 1)
- XPO7 (exportin 7)
- YBX1 (Y-box binding protein 1)
- YBX3 (Y-box binding protein 3)
- ZNF451 (zinc finger protein 451)

Set: Bone Marrow-erythrocyte
